qt interval
Homo sapiens, Harmonizome dataset GAD Gene-Disease Associations

The QT interval is a measure of the time between the start of the Q wave and the end of the T wave in the heart's electrical cycle (Experimental Factor Ontology, EFO_0004682)

Set type: disease
Association: gene-disease associations curated from genetic association studies
Measurement: genetic association by data aggregation from genome-wide association and other genetic association studies

Genes (33):
- TNFRSF17 (TNF receptor superfamily member 17)
- ELMO1 (engulfment and cell motility 1)
- RFFL (ring finger and FYVE like domain containing E3 ubiquitin protein ligase)
- CEP85L (centrosomal protein 85L)
- ARHGAP10 (Rho GTPase activating protein 10)
- ATP1B1 (ATPase Na+/K+ transporting subunit beta 1)
- NPHP4 (nephrocystin 4)
- ZC3H7A (zinc finger CCCH-type containing 7A)
- ACOT7 (acyl-CoA thioesterase 7)
- PLN (phospholamban)
- LITAF (lipopolysaccharide induced TNF factor)
- SNN (stannin)
- PDE3A (phosphodiesterase 3A)
- NDRG4 (NDRG family member 4)
- KCNH2 (potassium voltage-gated channel subfamily H member 2)
- PLEKHG5 (pleckstrin homology and RhoGEF domain containing G5)
- NOS1AP (nitric oxide synthase 1 adaptor protein)
- SCN5A (sodium voltage-gated channel alpha subunit 5)
- GOT2 (glutamic-oxaloacetic transaminase 2)
- CLEC16A (C-type lectin domain containing 16A)
- OLFML2B (olfactomedin like 2B)
- TTN (titin)
- RNF207 (ring finger protein 207)
- LIG3 (DNA ligase 3)
- GINS3 (GINS complex subunit 3)
- PTPRG (protein tyrosine phosphatase receptor type G)
- SLC35F1 (solute carrier family 35 member F1)
- KCNQ1 (potassium voltage-gated channel subfamily Q member 1)
- TCL6 (T cell leukemia/lymphoma 6)
- CNOT1 (CCR4-NOT transcription complex subunit 1)
- KCNJ2 (potassium inwardly rectifying channel subfamily J member 2)
- ASF1A (anti-silencing function 1A histone chaperone)
- SLC38A7 (solute carrier family 38 member 7)
